Gene list: CDK9 human kinase ARCHS4 coexpression
Species: Homo sapiens
Database: Enrichr library ARCHS4 Kinases Coexp
Set type: genes whose expression correlates most with the named gene across public RNA-seq samples
Resource: http://amp.pharm.mssm.edu/archs4

Genes (299):
ABCD1, ABHD17A, ABR, ACADVL, ACIN1, AKAP17A, AKAP8L, AKT1, AKT1S1, ANAPC2, ANXA11, AP1B1, AP5B1, AP5Z1, APH1A, ARAP1, ARFGAP1, ARHGAP27, ARHGAP4, ARHGAP45, ARHGDIA, ARHGEF1, ARHGEF18, ARHGEF2, ARRDC2,
ARSA, ATP13A1, ATP2A3, ATXN1L, ATXN2L, ATXN7L3, AUP1, AXIN1, BAX, BCL3, BCR, BTBD2, CABIN1, CAPN1, CAPN15, CAPZB, CARM1, CCAR2, CEBPB, CENPB, CH507-9B2.1, CHD3, CHMP4B, CIC, CLASRP,
CLCN7, CLPTM1, CORO1B, CPSF1, CPSF7, CRTC2, CSK, CSNK1G2, CSRNP1, CTDP1, CTDSP1, CYBA, CYTH1, DBNL, DCAF15, DENND4B, DGKZ, DHX38, DIAPH1, DNAJB2, DNM2, DPP7, EDC4, EFHD2, EGLN2,
EHBP1L1, EHD1, ELF4, EML3, ENGASE, ERF, FBRS, FBXW5, FCGRT, FLII, FMNL1, FOSL2, FPGS, FURIN, FZR1, GAA, GAK, GATAD2A, GLYR1, GMIP, GNAI2, GNB2, GRAMD1A, GRB2, GRINA,
GRK2, GRK6, GRN, GTPBP6, HDAC10, HDAC7, HNRNPL, HNRNPUL2-BSCL2, INF2, INO80E, INPPL1, INTS1, ISY1-RAB43, ITPK1, JADE2, KCNAB2, KDM2A, KDM5C, KHNYN, KIAA2013, KLF13, KLF16, KMT2B, LAMP1, LASP1,
LDB1, LEMD2, LENG8, LMF2, LRCH4, LRP10, MAFG, MAFK, MAN2B1, MAN2C1, MAP3K11, MAP3K3, MAP7D1, MAPK8IP3, MAPKAPK2, MCL1, MED12, MED15, MED25, MEF2D, METRNL, MGAT1, MICAL1, MINK1, MLLT6,
MOGS, MSN, MYH9, MYO1G, MYO9B, NACC1, NCOR2, NDOR1, NELFB, NEURL4, NFKB2, NOP53, NOP9, NUCB1, PACS1, PARP10, PARVG, PBX2, PCBP1, PCNX3, PFKFB3, PFKL, PIEZO1, PIK3R5, PIM3,
PIP5K1C, PITPNM1, PKN1, PLCB2, PLEKHM2, PLEKHO2, PLXND1, PNPLA6, PPAN-P2RY11, PPP1R12C, PPP1R18, PPP1R9B, PPP6R1, PREX1, PRKCD, PRKCSH, PRPF19, PRRC2A, PTK2B, PTPA, PTPN23, RAB35, RAB43, RAB5C, RALGDS,
RAPGEF1, RASGRP2, RELA, RELB, RELT, REXO1, RHOT2, RNF19B, RNPEPL1, RPS6KA1, RPS6KA4, RUSF1, SART1, SBF1, SBNO2, SCAF1, SDF4, SEC16A, SENP3, SEPTIN9, SF1, SH3BP1, SH3BP5L, SH3GLB2, SIPA1,
SIRPA, SLC38A10, SMCR8, SNRNP70, SNX8, SPI1, SRRM2, SRRT, STAT6, STK40, STRN4, STXBP2, SUN2, SUPT5H, SUPT6H, SYMPK, SYVN1, SZRD1, TAF1C, TAOK2, TAP2, TBC1D2B, TBC1D9B, TCIRG1, TFE3,
TGFB1, TICAM1, TLE5, TLN1, TMC6, TMEM127, TMEM250, TMEM259, TNFRSF14, TNFRSF1B, TNIP1, TNK2, TOM1, TPCN1, TPD52L2, TRABD, TRAF7, TRAPPC10, TRAPPC14, TRIM25, TRIM28, TRIM8, TRPM2, TSC22D4, TTC7A,
TYK2, TYMP, U2AF2, UBALD2, UBE2Q1, UBTF, UPF1, USF2, USP19, VASP, VPS51, WDR1, WDR6, WDR81, WDTC1, XAB2, ZBTB7B, ZC3H7B, ZDHHC8, ZMIZ2, ZNF316, ZNF865, ZSWIM8, ZYX
